Organism: Xenopus laevis
Source: Gene Ontology annotations
Aspect: molecular function
Evidence codes: IEA electronic annotation

Genes annotated directly: enables, IEA (6):
b3gat1l.S b3gat1.S b3gat2.S b3gat3.L b3gat1l.L b3gat2.L

GO term: galactosylgalactosylxylosylprotein 3-beta-glucuronosyltransferase activity
Catalysis of the reaction: 3-O-(beta-D-galactosyl-(1->3)-beta-D-galactosyl-(1->4)-beta-D-xylosyl)-L-seryl-[protein] + UDP-alpha-D-glucuronate = 3-O-(beta-D-GlcA-(1->3)-beta-D-Gal-(1->3)-beta-D-Gal-(1->4)-beta-D-Xyl)-L-seryl-[protein] + H+ + UDP.
Identifier: GO:0015018
Parent terms: is a glucuronosyltransferase activity
